Organism: Xenopus tropicalis
Source: Alliance of Genome Resources disease annotations
Evidence codes: IEA electronic annotation

Associated genes (3):
- sptb (spectrin beta, erythrocytic): implicated via orthology, IEA based on SPTB (Hsa)
- slc4a1 (solute carrier family 4 member 1 (Diego blood group)): marker via orthology, IEA based on SLC4A1 (Hsa)
- epb41 (erythrocyte membrane protein band 4.1): implicated via orthology, IEA based on EPB41 (Hsa), Epb41 (Mmu) | marker via orthology, IEA based on EPB41 (Hsa)

Further genes annotated to more specific terms (1):
ammecr1

Disease: hereditary elliptocytosis
A hematopoietic system disease characterized by oval or elliptical red blood cells, slight or absent hemolysis with little or no anemia; splenomegaly is often present.
Identifier: DOID:2373
Synonyms: congenital elliptocytosis; hereditary elliptocytoses; hereditary ovalocytosis; ovalocytosis
Parent terms: is a congenital hemolytic anemia
Child terms with annotated genes: midface hypoplasia, hearing impairment, elliptocytosis, and nephrocalcinosis (1)
